# phospholipid translocation (GO:0045332)

Organism: Homo sapiens
Source: miEAA, GO Annotations indirect mature

microRNAs (413):
hsa-miR-6892-3p, hsa-miR-4713-5p, hsa-miR-7847-3p, hsa-miR-125b-5p, hsa-miR-548z, hsa-miR-6873-3p, hsa-miR-548a-5p, hsa-miR-186-5p, hsa-miR-30d-3p, hsa-miR-6812-5p, hsa-miR-5196-3p, hsa-miR-4803, hsa-miR-576-5p, hsa-miR-6832-5p, hsa-miR-548t-5p, hsa-miR-7977, hsa-miR-27a-3p, hsa-miR-145-5p, hsa-miR-493-3p, hsa-miR-519a-3p, hsa-miR-362-3p, hsa-miR-6499-3p, hsa-miR-3150b-3p, hsa-miR-382-3p, hsa-miR-33a-3p,
hsa-miR-548am-3p, hsa-miR-548aq-5p, hsa-miR-4756-3p, hsa-miR-4751, hsa-miR-329-3p, hsa-miR-1227-3p, hsa-miR-770-5p, hsa-miR-548ad-5p, hsa-miR-211-3p, hsa-miR-4708-5p, hsa-miR-181a-5p, hsa-miR-617, hsa-miR-196a-3p, hsa-miR-4801, hsa-miR-548j-3p, hsa-miR-4663, hsa-miR-302c-3p, hsa-miR-4781-3p, hsa-miR-4696, hsa-miR-302c-5p, hsa-miR-5190, hsa-miR-1271-5p, hsa-miR-3936, hsa-miR-193b-5p, hsa-miR-337-3p,
hsa-miR-148b-3p, hsa-miR-181d-5p, hsa-miR-1283, hsa-miR-4701-3p, hsa-miR-1323, hsa-miR-3126-5p, hsa-miR-150-5p, hsa-miR-302d-5p, hsa-miR-106b-5p, hsa-miR-519b-3p, hsa-miR-675-5p, hsa-miR-7703, hsa-miR-3606-3p, hsa-miR-548ar-5p, hsa-miR-652-3p, hsa-miR-223-3p, hsa-miR-548j-5p, hsa-miR-6751-3p, hsa-miR-6793-3p, hsa-miR-3074-3p, hsa-miR-197-3p, hsa-miR-345-5p, hsa-miR-3133, hsa-miR-508-5p, hsa-miR-130b-3p,
hsa-miR-491-3p, hsa-miR-5195-3p, hsa-miR-519a-5p, hsa-miR-142-5p, hsa-miR-4799-5p, hsa-miR-6768-5p, hsa-miR-8054, hsa-miR-873-5p, hsa-miR-3689d, hsa-miR-4777-5p, hsa-miR-548i, hsa-miR-9-3p, hsa-miR-518d-5p, hsa-miR-6720-5p, hsa-miR-20a-5p, hsa-miR-522-5p, hsa-miR-548n, hsa-miR-548ah-3p, hsa-miR-548h-5p, hsa-miR-6736-5p, hsa-miR-548h-3p, hsa-miR-6756-3p, hsa-miR-331-3p, hsa-miR-4780, hsa-miR-3180-5p,
hsa-miR-377-3p, hsa-miR-548ae-3p, hsa-miR-603, hsa-miR-548az-5p, hsa-miR-1199-5p, hsa-miR-124-3p, hsa-miR-4651, hsa-miR-2278, hsa-miR-6741-5p, hsa-miR-26b-5p, hsa-miR-520f-3p, hsa-miR-4689, hsa-miR-550b-2-5p, hsa-miR-6074, hsa-miR-4499, hsa-miR-4731-3p, hsa-miR-4639-3p, hsa-miR-4295, hsa-miR-182-3p, hsa-miR-301a-3p, hsa-miR-5585-3p, hsa-miR-3919, hsa-miR-766-3p, hsa-miR-4759, hsa-miR-4671-3p,
hsa-miR-6086, hsa-miR-454-3p, hsa-miR-28-3p, hsa-miR-23b-3p, hsa-miR-5087, hsa-miR-487a-5p, hsa-miR-519d-3p, hsa-miR-6761-5p, hsa-miR-1226-3p, hsa-miR-765, hsa-miR-518f-5p, hsa-miR-26a-5p, hsa-miR-642a-5p, hsa-miR-151a-5p, hsa-miR-4468, hsa-miR-559, hsa-miR-8067, hsa-miR-661, hsa-miR-4323, hsa-miR-3144-3p, hsa-miR-6880-5p, hsa-miR-6833-3p, hsa-miR-301b-3p, hsa-miR-519b-5p, hsa-miR-613,
hsa-miR-5694, hsa-miR-3160-3p, hsa-miR-5011-5p, hsa-miR-6512-3p, hsa-miR-4746-5p, hsa-miR-520c-5p, hsa-miR-665, hsa-miR-342-5p, hsa-miR-21-5p, hsa-miR-939-3p, hsa-miR-148a-5p, hsa-miR-302a-3p, hsa-miR-4276, hsa-miR-6741-3p, hsa-miR-6508-5p, hsa-miR-3925-5p, hsa-miR-4705, hsa-miR-4735-5p, hsa-miR-3121-3p, hsa-miR-4262, hsa-miR-136-5p, hsa-miR-526a-5p, hsa-miR-19a-3p, hsa-miR-548c-3p, hsa-miR-6134,
hsa-miR-222-3p, hsa-miR-199b-5p, hsa-miR-4712-5p, hsa-miR-9-5p, hsa-miR-656-3p, hsa-miR-3183, hsa-miR-1224-5p, hsa-miR-6846-3p, hsa-miR-1291, hsa-miR-151b, hsa-miR-5004-5p, hsa-miR-30e-3p, hsa-miR-1911-3p, hsa-miR-134-5p, hsa-miR-6888-5p, hsa-miR-6847-5p, hsa-miR-513c-3p, hsa-miR-4286, hsa-miR-495-3p, hsa-miR-487b-5p, hsa-miR-548k, hsa-miR-4433a-5p, hsa-miR-548w, hsa-miR-6817-3p, hsa-miR-4692,
hsa-miR-5186, hsa-miR-4666a-5p, hsa-miR-4290, hsa-miR-224-5p, hsa-miR-215-5p, hsa-miR-4672, hsa-miR-208b-5p, hsa-miR-6867-3p, hsa-miR-3163, hsa-miR-762, hsa-miR-1910-3p, hsa-miR-181b-5p, hsa-miR-4784, hsa-miR-7113-3p, hsa-miR-548x-3p, hsa-miR-3615, hsa-miR-33b-5p, hsa-miR-4263, hsa-miR-744-5p, hsa-miR-6890-5p, hsa-miR-5011-3p, hsa-miR-485-5p, hsa-miR-20b-5p, hsa-miR-3614-3p, hsa-miR-512-3p,
hsa-miR-7158-5p, hsa-miR-4473, hsa-miR-6516-5p, hsa-miR-5590-3p, hsa-miR-6807-5p, hsa-miR-648, hsa-miR-6749-3p, hsa-miR-34b-3p, hsa-miR-6747-5p, hsa-miR-216b-3p, hsa-miR-7845-5p, hsa-miR-548ay-5p, hsa-miR-455-3p, hsa-miR-130b-5p, hsa-miR-590-3p, hsa-miR-6819-5p, hsa-miR-6737-5p, hsa-miR-302b-5p, hsa-miR-194-3p, hsa-miR-6845-3p, hsa-miR-4282, hsa-miR-7-5p, hsa-miR-548o-5p, hsa-miR-548d-3p, hsa-miR-181c-5p,
hsa-miR-519c-3p, hsa-miR-99b-5p, hsa-miR-339-5p, hsa-miR-6858-5p, hsa-miR-484, hsa-miR-769-5p, hsa-miR-5690, hsa-miR-1-3p, hsa-miR-548d-5p, hsa-miR-548aj-3p, hsa-miR-1296-3p, hsa-miR-188-3p, hsa-miR-93-5p, hsa-miR-1262, hsa-miR-4723-3p, hsa-miR-548bb-5p, hsa-miR-524-5p, hsa-miR-520d-5p, hsa-miR-558, hsa-miR-3161, hsa-miR-33a-5p, hsa-miR-410-3p, hsa-miR-6857-3p, hsa-miR-519c-5p, hsa-miR-365a-5p,
hsa-miR-6851-5p, hsa-miR-92a-3p, hsa-miR-33b-3p, hsa-miR-2116-3p, hsa-miR-548ak, hsa-miR-193b-3p, hsa-miR-891a-5p, hsa-miR-8083, hsa-miR-6840-3p, hsa-miR-128-3p, hsa-miR-2115-3p, hsa-miR-3143, hsa-miR-4664-5p, hsa-miR-4257, hsa-miR-5696, hsa-miR-193a-3p, hsa-miR-6873-5p, hsa-miR-361-3p, hsa-miR-99a-5p, hsa-miR-4768-5p, hsa-miR-877-5p, hsa-let-7b-5p, hsa-miR-6758-3p, hsa-miR-3127-3p, hsa-miR-6729-5p,
hsa-miR-532-3p, hsa-miR-548au-5p, hsa-miR-615-3p, hsa-miR-208a-5p, hsa-miR-3929, hsa-miR-96-5p, hsa-miR-6715b-3p, hsa-miR-548aq-3p, hsa-miR-6511a-5p, hsa-miR-548as-5p, hsa-miR-548g-3p, hsa-miR-548l, hsa-miR-383-5p, hsa-miR-4487, hsa-miR-4480, hsa-miR-17-5p, hsa-miR-5680, hsa-miR-199a-5p, hsa-miR-4492, hsa-miR-4478, hsa-miR-183-3p, hsa-miR-5189-5p, hsa-miR-6860, hsa-miR-548ab, hsa-miR-4469,
hsa-miR-6760-3p, hsa-miR-548c-5p, hsa-miR-130a-3p, hsa-miR-6769b-3p, hsa-miR-3187-5p, hsa-miR-129-5p, hsa-miR-7110-3p, hsa-miR-548bb-3p, hsa-miR-8485, hsa-miR-548ap-5p, hsa-miR-4311, hsa-miR-513a-3p, hsa-miR-1197, hsa-miR-1285-3p, hsa-miR-548ac, hsa-miR-182-5p, hsa-miR-4514, hsa-miR-4649-5p, hsa-miR-3152-3p, hsa-miR-27b-3p, hsa-miR-6849-3p, hsa-miR-608, hsa-miR-98-5p, hsa-miR-3169, hsa-miR-5001-5p,
hsa-miR-32-3p, hsa-miR-6742-5p, hsa-miR-4498, hsa-miR-100-5p, hsa-miR-122b-5p, hsa-miR-3666, hsa-miR-4743-5p, hsa-miR-154-3p, hsa-miR-518e-5p, hsa-miR-202-5p, hsa-miR-548o-3p, hsa-miR-548y, hsa-miR-5582-3p, hsa-miR-4716-5p, hsa-miR-6855-5p, hsa-miR-6884-5p, hsa-miR-6840-5p, hsa-miR-451a, hsa-miR-30a-5p, hsa-miR-548b-5p, hsa-miR-1825, hsa-miR-4452, hsa-miR-548av-5p, hsa-miR-18a-3p, hsa-miR-599,
hsa-miR-190a-3p, hsa-miR-210-3p, hsa-miR-487a-3p, hsa-miR-423-3p, hsa-miR-4512, hsa-miR-3692-3p, hsa-miR-4793-3p, hsa-miR-3915, hsa-miR-6501-3p, hsa-miR-3713, hsa-miR-4673, hsa-miR-548am-5p, hsa-miR-377-5p, hsa-miR-140-3p, hsa-miR-16-5p, hsa-miR-6875-5p, hsa-miR-30a-3p, hsa-miR-4687-5p, hsa-miR-365b-5p, hsa-miR-3117-3p, hsa-miR-523-5p, hsa-miR-548ae-5p, hsa-miR-192-5p, hsa-miR-595, hsa-miR-335-5p,
hsa-miR-6812-3p, hsa-miR-7705, hsa-miR-548av-3p, hsa-miR-4494, hsa-miR-655-5p, hsa-miR-29b-1-5p, hsa-miR-625-3p, hsa-miR-548p, hsa-miR-612, hsa-miR-4645-5p, hsa-miR-4775, hsa-miR-3170, hsa-miR-3913-3p
